Disease: Polycystic kidney disease, type 2
Species: Homo sapiens
Database: DisGeNET, curated associations
UMLS: C2751306
Class: Disease or Syndrome

Associated genes (7):
- PKD2 (polycystin 2, transient receptor potential cation channel): score 0.97; CTD, GENOMICS_ENGLAND, UNIPROT; 23 papers
- PKD1 (polycystin 1, transient receptor potential channel interacting): score 0.37; CTD; 6 papers
- MYC (MYC proto-oncogene, bHLH transcription factor): score 0.30; CTD; 1 papers
- PPARG (peroxisome proliferator activated receptor gamma): score 0.30; CTD; 1 papers
- GANAB (glucosidase II alpha subunit): score 0.30; CTD; 0 papers
- BRD4 (bromodomain containing 4): score 0.30; CTD; 1 papers
- ANKS6 (ankyrin repeat and sterile alpha motif domain containing 6): score 0.30; CTD; 1 papers
